Organism: Homo sapiens
Source: Harmonizome dataset HMDB Metabolites of Enzymes
Set type: metabolite
Association: protein-metabolite associations by manual literature curation
Measurement: association by literature curation

Genes (34):
- APOA1 (apolipoprotein A1)
- APOA4 (apolipoprotein A4)
- APOA5 (apolipoprotein A5)
- APOB (apolipoprotein B)
- APOC3 (apolipoprotein C3)
- APOE (apolipoprotein E)
- CD36 (CD36 molecule (CD36 blood group))
- CEL (carboxyl ester lipase)
- CES1 (carboxylesterase 1)
- CETP (cholesteryl ester transfer protein)
- CPT1A (carnitine palmitoyltransferase 1A)
- CPT1B (carnitine palmitoyltransferase 1B)
- CPT2 (carnitine palmitoyltransferase 2)
- DGAT1 (diacylglycerol O-acyltransferase 1)
- DGAT2 (diacylglycerol O-acyltransferase 2)
- LIPA (lipase A, lysosomal acid type)
- LIPC (lipase C, hepatic type)
- LIPE (lipase E, hormone sensitive type)
- LIPF (lipase F, gastric type)
- LIPG (lipase G, endothelial type)
- LPL (lipoprotein lipase)
- MGLL (monoglyceride lipase)
- MOGAT1 (monoacylglycerol O-acyltransferase 1)
- MOGAT2 (monoacylglycerol O-acyltransferase 2)
- MOGAT3 (monoacylglycerol O-acyltransferase 3)
- MTTP (microsomal triglyceride transfer protein)
- P4HB (prolyl 4-hydroxylase subunit beta)
- PLB1 (phospholipase B1)
- PNLIP (pancreatic lipase)
- PNLIPRP1 (pancreatic lipase related protein 1)
- PNLIPRP2 (pancreatic lipase related protein 2 (gene/pseudogene))
- PNPLA3 (patatin like domain 3, 1-acylglycerol-3-phosphate O-acyltransferase)
- PNPLA4 (patatin like domain 4, phospholipase and triacylglycerol lipase)
- SLC27A1 (solute carrier family 27 member 1)

Gene list: TG(20:4(5Z,8Z,11Z,14Z)/22:1(13Z)/22:4(7Z,10Z,13Z,16Z))
Link: http://www.hmdb.ca/metabolites/HMDB54157
